PMC8764619-mmc7.xlsx-supplementary Table For The Ven-Ale DE MSC Genes H Sapiens 340 MSC
Homo sapiens, Enrichr library Rummagene transcription factors

Study: PMC8764619
Set type: gene sets mined from supplementary tables of open-access papers
Resource: https://rummagene.com/

Genes (343):
ABCA1, ABCF2, ABCF2-H2BK1, ABITRAM, ACTR6, ALCAM, AMOTL2, ANP32B, APAF1, ARID1B, ARID2, ARL4C, ARRB2, ATG12, ATL2, ATPAF2, AXIN2, BAZ1A, BCAS3, BCCIP, BCL2L1, BCL7B, BTG3, CAPZB, CARS1,
CC2D1B, CHD7, CHD8, CHERP, CHORDC1, CIRBP, CMTR1, CNPY4, CRLF1, CTCF, CTPS1, CUTC, CYYR1, DDX39A, DDX47, DDX49, DDX5, DHX38, DKC1, DMAC2, DNAJA3, DROSHA, DTWD1, DTYMK, DUS4L,
DUSP6, E2F3, EAPP, EEF2, EIF4A1, EIF4EBP1, EIF4EBP3, EMP2, EP300, EXOSC10, EXOSC2, EXOSC7, EZH2, FASTK, FASTKD2, FBL, FTMT, G3BP1, GAS1, GFRA1, GLI2, GMPS, GNA12, GNL3, GOPC,
GPN3, GTF3C2, GTF3C5, GTPBP10, GTPBP4, H2AZ1, HAPLN1, HDAC2, HDAC3, HEATR3, HEMK1, HMGB2, HNRNPAB, HOXA11, HOXB7, HOXB9, HOXC9, HOXD9, HSP90AB1, HSP90AB3P, HSPA8, HSPB8, ID1, ID3, IFRD2,
IFT57, IGF2R, ILF2, IMPDH2, ING3, INIP, INO80B, INO80E, INSR, IRF2BP1, ISOC2, ITGA9, ITGB1, KAT8, LEF1, LIG3, LONP1, MAPK6, MAPKAPK3, MARVELD1, MAU2, MBTPS1, METAP1D, METTL14, METTL17,
METTL21A, METTL2A, METTL2B, METTL6, MEX3B, MMAA, MOCS1, MPPE1, MRPL1, MRPL54, MRPS6, MSI2, MTX1, MYCN, NCDN, NDUFAF7, NELFCD, NGDN, NHP2, NLE1, NME1, NOB1, NOC2L, NOL11, NOL9,
NOP10, NOP16, NOP2, NOP56, NOP58, NPL, NPM1, NR2C2AP, NSA2, NUCKS1, NUDT8, NUP188, NUP205, NUP37, PA2G4, PANK4, PAPOLG, PAX3, PAX7, PDCD11, PDIK1L, PES1, PEX26, PHC2, PHF2,
PHF23, PHF5A, PHLDA2, PLCG1, PLEC, POGLUT1, POLR1C, POLR2G, POLR2K, POLR2L, POLR3C, POLR3D, POLR3E, POLR3F, PPA1, PPAN, PPAN-P2RY11, PPARGC1B, PPIA, PPIL1, PRKCE, PRKD3, PRMT1, PRMT7, PSMD5,
PUS3, PXMP2, RAD51, RAN, RANBP1, RARA, RBFA, RBM19, RBM26, RCC2, RCOR2, RERE, REV3L, RGCC, RIMOC1, RLF, RNASEH1, RNF44, RNF8, ROCK1, RPL11, RPL12, RPL13A, RPL15, RPL18,
RPL19, RPL23, RPL26, RPL26L1, RPL27, RPL28, RPL3, RPL32, RPL35A, RPL38, RPL4, RPL6, RPL7, RPL7A, RPL7L1, RPL8, RPL9, RPLP1, RPLP2, RPP38, RPS12, RPS13, RPS15A, RPS16, RPS19,
RPS2, RPS21, RPS24, RPS25, RPS27, RPS28, RPS5, RPS6, RPS7, RPS9, RPSA, RPSA2, RRP36, RRS1, SAP130, SCML2, SESTD1, SET, SETD2, SETSIP, SF3B1, SF3B5, SFXN4, SH3PXD2B, SIVA1,
SLC15A2, SLC20A2, SLC25A38, SMARCE1, SNRPD1, SNRPD2, SNRPF, SNRPN, SNURF, SOCS5, SORT1, SPOP, SSBP1, STAT1, STK17B, SUDS3, SUMO3, SUPT4H1, TAF1A, TASOR, TBC1D1, TEX10, TFAP2B, TFB2M, TFEC,
THOC6, TIMM8B, TIPARP, TM2D1, TOE1, TP53, TPI1, TPT1, TPT1P8, TRIM33, TRIT1, TRMT10C, TRMT11, TRMT5, TRMT6, TRRAP, TRUB2, TSEN15, TSEN2, TTC4, TTC5, TUBA1C, TYW3, UBA52, UCK2,
UNG, UPF1, USP3, UTP23, UTP3, VRK3, WARS2, WDR4, WDR55, WDR75, YBX1, ZDHHC23, ZEB2, ZMIZ1, ZMYM4, ZNF451, ZNF729, ZNHIT3
